Organism: Homo sapiens
Source: Harmonizome dataset GO Biological Process Annotations 2023
Set type: biological process
Association: gene-biological process associations from curated gene annotations
Measurement: association by literature curation

Genes (47):
- AGT (angiotensinogen)
- AMH (anti-Mullerian hormone)
- AQP1 (aquaporin 1 (Colton blood group))
- B4GALT7 (beta-1,4-galactosyltransferase 7)
- BMI1 (BMI1 proto-oncogene, polycomb ring finger)
- CD300A (CD300a molecule)
- CD74 (CD74 molecule)
- CDC73 (cell division cycle 73)
- CDK4 (cyclin dependent kinase 4)
- CDK6 (cyclin dependent kinase 6)
- CDKN1A (cyclin dependent kinase inhibitor 1A)
- CTNNB1 (catenin beta 1)
- DAB2IP (DAB2 interacting protein)
- DDR2 (discoidin domain receptor tyrosine kinase 2)
- DHX9 (DExH-box helicase 9)
- E2F1 (E2F transcription factor 1)
- EMD (emerin)
- EREG (epiregulin)
- FN1 (fibronectin 1)
- FTH1 (ferritin heavy chain 1)
- GAS6 (growth arrest specific 6)
- GSTP1 (glutathione S-transferase pi 1)
- IGF1 (insulin like growth factor 1)
- LIG4 (DNA ligase 4)
- MED9 (mediator complex subunit 9)
- MORC3 (MORC family CW-type zinc finger 3)
- MYC (MYC proto-oncogene, bHLH transcription factor)
- NDUFS4 (NADH:ubiquinone oxidoreductase subunit S4)
- NF1 (neurofibromin 1)
- NLRC3 (NLR family CARD domain containing 3)
- PARP10 (poly(ADP-ribose) polymerase family member 10)
- PDGFA (platelet derived growth factor subunit A)
- PDGFB (platelet derived growth factor subunit B)
- PDGFC (platelet derived growth factor C)
- PDGFRA (platelet derived growth factor receptor alpha)
- PEX2 (peroxisomal biogenesis factor 2)
- PLA2G1B (phospholipase A2 group IB)
- PLA2G2C (phospholipase A2 group IIC)
- S100A6 (S100 calcium binding protein A6)
- SFRP1 (secreted frizzled related protein 1)
- SKI (SKI proto-oncogene)
- SPHK1 (sphingosine kinase 1)
- TP53 (tumor protein p53)
- TRIM32 (tripartite motif containing 32)
- WNT1 (Wnt family member 1)
- WNT2 (Wnt family member 2)
- WNT5A (Wnt family member 5A)

Gene list: regulation of fibroblast proliferation
Any process that modulates the frequency, rate or extent of multiplication or reproduction of fibroblast cells. (Gene Ontology, GO_0048145)
Link: http://amigo.geneontology.org/amigo/term/GO_0048145
